chemotaxis to arachidonate
Homo sapiens, Gene Ontology annotations

The directed movement of a motile cell or organism in response to the presence of arachidonic acid.

Identifier: GO:0034670
Synonyms: chemotaxis to arachidonic acid
Parent terms: is a chemotaxis
Aspect: biological process
Evidence codes: IEA electronic annotation

Genes annotated directly (1):
- CREB1 (cAMP responsive element binding protein 1): involved in, IEA
